# positive regulation of interferon-beta biosynthetic process

Organism: Homo sapiens
Source: Harmonizome dataset GO Biological Process Annotations 2015
Set type: biological process

Any process that activates or increases the frequency, rate or extent of the chemical reactions and pathways resulting in the formation of interferon-beta. (Gene Ontology, GO_0045359)

Genes (7):
TLR7, TLR4, TLR3, TICAM1, TLR9, TLR8, TBK1

Link: http://amigo.geneontology.org/amigo/term/GO:0045359
